Sorafenib
Homo sapiens, DSigDB

Evidence: PubChem bioassay activity

Targets (9):
- MAP3K20 (mitogen-activated protein kinase kinase kinase 20): 6.3 uM
- DDR2 (discoidin domain receptor tyrosine kinase 2): 6.6 uM
- TDP1 (tyrosyl-DNA phosphodiesterase 1): Potency 3.1623 uM; Potency 5.6234 uM
- EZH2 (enhancer of zeste 2 polycomb repressive complex 2 subunit)
- GMNN (geminin DNA replication inhibitor): Potency 8.4144 uM
- STK16 (serine/threonine kinase 16)
- DDR1 (discoidin domain receptor tyrosine kinase 1): 1.5 uM
- RET (ret proto-oncogene): 7.4 uM
- YES1 (YES proto-oncogene 1, Src family tyrosine kinase): Potency 27.4038 uM; Potency 34.4993 uM
